Organism: Drosophila melanogaster
Source: Gene Ontology annotations
Aspect: biological process
Evidence codes: IBA biological aspect of ancestor

Genes annotated directly (1):
- Nsun2 (NOP2-Sun domain family, member 2): involved in, IBA

GO term: tRNA wobble base cytosine methylation
The process in which the base of cytosine at position 34 in the anticodon of a tRNA is post-transcriptionally methylated at the C5 position.
Identifier: GO:0002127
Synonyms: wobble position m5C biosynthesis
Parent terms: is a tRNA wobble cytosine modification; is a tRNA C5-cytosine methylation
